GO term: spindle organization
Species: Saccharomyces cerevisiae S288C
Database: Gene Ontology annotations
Description: A process that is carried out at the cellular level which results in the assembly, arrangement of constituent parts, or disassembly of the spindle, the array of microtubules and associated molecules that forms between opposite poles of a eukaryotic cell during DNA segregation and serves to move the duplicated chromosomes apart.
Identifier: GO:0007051
Synonyms: spindle organisation
Parent terms: is a microtubule cytoskeleton organization; is a cell cycle process
Child terms with annotated genes: meiotic spindle organization (5); mitotic spindle organization (35); astral microtubule organization (4); microtubule anchoring at spindle pole body (1); spindle assembly (17); spindle disassembly (7); spindle elongation (16)
Aspect: biological process
Evidence codes: IEA electronic annotation

Genes annotated directly (1):
- STU2 (Stu2p): involved in, IEA

Further genes annotated to more specific terms (45):
MIH1, CNM67, SLK19, CIN8, MPS1, RRD2, SPC110, STU1, ASE1, BIM1, CLB1, NPL4, CDC28, SPC97, RRD1, BIR1, NUD1, MIF2, KAR3, YBP2, CDC14, YHS7, SPC72, SPC98, TPD3,
CDC15, TUB4, BIK1, KIP1, TUB2, NUF2, SPS1, DYN1, BUD6, IPL1, CBF2, UBC9, SFI1, CIK1, TVP38, CDC48, KIP3, CDC5, SHE1, FIN1
